Set: Abnormal Rib Morphology (MP:0000150)
Species: Mus musculus
Database: Enrichr library KOMP2 Mouse Phenotypes 2022
Set type: genes associated with a phenotype
Resource: https://www.mousephenotype.org/

Genes (22):
Cyp27b1, Klhl5, Clock, Mta1, Spns2, Arl4d, Prmt7, Lrrk1, Prdm14, Mysm1, Marveld3, Ppp5c, Tent5a, Brinp3, Ntrk2, Pnpt1, Sik3, Fbn2, Dscc1, Slc29a1, Cst6, Lamtor4
